# PMC3412851-pone.0042377.s001.xls-104T Vs 104N down-Unnamed 22

Organism: Homo sapiens
Source: Enrichr library Rummagene signatures
Set type: gene sets mined from supplementary tables of open-access papers
Resource: https://rummagene.com/

Labelled down (409):
SSX1, SSX4, COL25A1, ZCCHC10, SF1, SSX5, RHCE, UGT1A5, EXOC3L4, PARD3B, NEBL, NTN4, POU5F1, MATN1, PRKX, GTPBP1, ALOX12B, SMARCA5, PPP2R5E, AK4P3, AGAP1, RHBDL2, CEL, RHD, PPP5C,
BMP7, HDHD2, SFI1, MLLT3, ADGRV1, RPA1, KIAA1755, WLS, SHH, PCCA, WDR83, CLMN, WDR24, FAM25A, PEA15, AKR1C2, RBM14-RBM4, CTAGE6, ENTHD1, NEK7, NUDT16, SLC44A3, ASCC1, SSX7, ADAMTSL1,
POU5F1B, SVIL, POP4, ERC2, KCNQ1, NME7, KIAA0825, PTP4A2, CCL23, CDC50A, ATP1A1, CTAGE4, WBP2NL, TRPA1, ZNF667, TENM4, CNN2, TBR1, NR4A3, MINK1, DMAC2, ADGB, MAGEA3, MAGEA8, SNRPC,
RFX5, MSC, ZNF385B, CROT, CD59, BABAM2, LRRC8C, SLCO4A1, RPH3AL, CTAGE9, MIEN1, TLX3, DHRS4L2, PDLIM2, NGRN, FCHSD2, TCF12, CLIC5, CYTH2, AK4, DYNLL1, PLEK, PDE6B, NMRK1, MAGEA11,
SLC16A1, SNRPB2, GBP5, STIM2, DGKB, RAPGEF3, MRPL19, HOXB5, RCC1, ALG13, HOXA7, CALCOCO1, DCAF8, ST3GAL3, MAGEA9B, HHATL, WDR81, HOXD8, RANBP2, RFX3, ROBO2, SCCPDH, FKBP1C, DNPEP, NR4A1,
RAI2, WT1, TMEM131, MOBP, LMAN2L, AKR1C4, SYNC, CEP170, CDYL, CDH4, SUCLA2, PEX26, DMD, ALG1L2, SUSD3, PLXNA4, SPATA6, ALDH1A3, SEC13, GSTM3, TSPAN9, CNTN2, RRAGC, USP54, MIA2,
LRBA, CCDC146, NUMA1, TPM4, CATSPER2, CTAGE1, TRIM3, CNOT4, CNOT10, PCMTD1, MORF4L2, GALNTL6, KIAA1671, L3MBTL1, RARA, MYCBP, FANCD2, CTIF, UGT1A10, LAMTOR3, DNAJC3, ATG13, ST7, PTPRG, ANXA8,
EHBP1, IGLL1, JAK1, DDX4, DHFR2, RBBP4, HOXD10, HOXA11, TRPC5, FBXL13, NT5C, SYT15, RGS5, PTGER3, ARHGEF7, COL9A3, TRPV2, PRKY, DTL, SMIM14, HOXB6, TAL1, MICU2, COPG2, RALGAPA1,
IGLL5, SNX14, DHFR, BRWD1, HIC1, NKX2-1, RBM14, NOX4, NAALADL2, PRKAR2B, PCDHB14, FANK1, SDCBP2, MAGEA10, IGSF1, ZEB2, UGDH, UBE2L5, DHRS4L1, UBE2L3, PPP1R15B, UGT1A8, LYG1, DPP4, IGF2BP3,
UGT1A3, TLR6, HRH1, DDX3X, UBAC2, SAT2, UGT1A6, ALG1, KDM4A, EIF1AY, NAV1, DLC1, MAGI2, SPATA17, RPL21, PHC3, MAGEA9, FAM25C, SIX3, UNC45A, STON1-GTF2A1L, PARD6G, WASL, RNFT1, OTP,
BZW1, SYN2, CTAGE15, BIRC6, NDST3, UBXN6, UGT1A9, SSX9P, ITCH, CYP1B1, TXNDC12, TANC1, ZBTB20, BLOC1S3, ZBTB17, PCBD2, SFXN5, ASB6, AKR1C1, ZMPSTE24, LMX1A, CASK, CLCA4, CTAGE8, ABCA3,
THSD7A, CAP2, UGT1A7, GTF2A1L, HOXB13, NEGR1, GARRE1, GCFC2, DCST1, NUDT15, ABCA1, TMEM70, CFLAR, SHBG, IFITM3, SMCO4, XKR6, SYT15B, FAM25G, GCNT2, GLDC, SLIT3, PHF1, FKBP1A, GALNT9,
GPRIN2, CAPN7, ADARB2, EFCAB3, TSSK4, RABL3, LOXL1, PTPN21, RSBN1L, LDLRAD4, SSX2, IFITM2, VPS13A, SSX8P, H2AZ2, GABRA3, PDZD7, LYPD6B, RAE1, HOXD13, ARHGEF33, CCL15, FHIP1A, UGT1A4, HARBI1,
ZNF280D, CNPY1, LEPR, PLPP3, STAG1, LZTS2, KCNJ14, PTK7, CRAT, CORIN, UBXN2B, MAGEA6, IL6R, RAB3GAP2, RSRC1, HOXC4, JMJD1C, RASA2, SSX2B, CNOT1, JMY, TONSL, NNT, TECPR2, SEMA6D,
KTI12, GPATCH2, GLIS3, PRKCQ, VTI1A, EIF1AX, ANXA8L1, ABCC5, GCSH, TMEM18, ISM1, WNK3, AIFM1, POLA1, SELL, DNAH2, STON1, MAGEA4, SSX6P, HIF1A, MRRF, AKR1C3, SHROOM1, SHROOM3, FGF14,
QSOX1, SSX4B, TRAP1, UGGT1, PDE4D, HDAC7, PBX3, CATSPERT, MLH1, HOXB3, SLC7A13, DHRS4, ZNF473, SYTL4, ARIH2, ZBTB46, FAM151B, HOXA1, PDIK1L, OSTF1, COPS8, CCN4, PUDP, MDM4, RBKS,
IFNG, BPHL, SZT2, VDR, ARHGAP44, GFPT1, SH3BP5, SSX3, SMPD1

Study: PMC3412851
